Disease: early-onset progressive encephalopathy with brain atrophy and spasticity
Species: Rattus norvegicus
Database: Alliance of Genome Resources disease annotations
Description: An autosomal recessive intellectual developmental disorder characterized by microcephaly, global developmental delay, hearing loss, truncal hypotonia, appendicular spasticity, and dystonia and/or myoclonus that has material basis in homozygous or compound heterozygous mutation in the TRAPPC12 gene on chromosome 2p25.
Identifier: DOID:0070745
Synonyms: EARLY-ONSET PROGRESSIVE ENCEPHALOPATHY-HEARING LOSS-PONS HYPOPLASIA-BRAIN ATROPHY SYNDROME; PEBAS; PROGRESSIVE CHILDHOOD ENCEPHALOPATHY; TRAPPC12-related condition
Parent terms: is a autosomal recessive intellectual developmental disorder
Evidence codes: IEA electronic annotation

Associated genes (1):
- Trappc12 (trafficking protein particle complex subunit 12): implicated via orthology, IEA based on TRAPPC12 (Hsa)
